Organism: Mus musculus (genes given as human orthologs)
Source: Harmonizome dataset MPO Gene-Phenotype Associations
Set type: phenotype
Association: gene-phenotype associations from phenotyping studies of knockout mice
Measurement: association by various assays depending on phenotype

Genes (71):
- ADCY1 (adenylate cyclase 1)
- ADORA1 (adenosine A1 receptor)
- AFF2 (ALF transcription elongation factor 2)
- ARHGEF9 (Cdc42 guanine nucleotide exchange factor 9)
- ASIC1 (acid sensing ion channel subunit 1)
- ATXN1 (ataxin 1)
- BDNF (brain derived neurotrophic factor)
- CACNA1A (calcium voltage-gated channel subunit alpha1 A)
- CACNA1B (calcium voltage-gated channel subunit alpha1 B)
- CAMK2A (calcium/calmodulin dependent protein kinase II alpha)
- CD247 (CD247 molecule)
- CD47 (CD47 molecule)
- CDK5R1 (cyclin dependent kinase 5 regulatory subunit 1)
- CHRM1 (cholinergic receptor muscarinic 1)
- CHRNA3 (cholinergic receptor nicotinic alpha 3 subunit)
- CHST10 (carbohydrate sulfotransferase 10)
- CLCN3 (Cl-/H+ antiporter 3)
- CLSTN3 (calsyntenin 3)
- CNR1 (cannabinoid receptor 1)
- DLG2 (discs large MAGUK scaffold protein 2)
- DLGAP3 (DLG associated protein 3)
- EFNA3 (ephrin A3)
- EGR3 (early growth response 3)
- ESR2 (estrogen receptor 2)
- FYN (FYN proto-oncogene, Src family tyrosine kinase)
- GAD1 (glutamate decarboxylase 1)
- GDI1 (GDP dissociation inhibitor 1)
- GFAP (glial fibrillary acidic protein)
- GJD2 (gap junction protein delta 2)
- GRIA2 (glutamate ionotropic receptor AMPA type subunit 2)
- GRIA4 (glutamate ionotropic receptor AMPA type subunit 4)
- GRIK2 (glutamate ionotropic receptor kainate type subunit 2)
- GRIN2B (glutamate ionotropic receptor NMDA type subunit 2B)
- GRM2 (glutamate metabotropic receptor 2)
- GRM5 (glutamate metabotropic receptor 5)
- GRN (granulin precursor)
- KCNN2 (potassium calcium-activated channel subfamily N member 2)
- KLK8 (kallikrein related peptidase 8)
- LRRTM4 (leucine rich repeat transmembrane neuronal 4)
- MAPK9 (mitogen-activated protein kinase 9)
- NLGN3 (neuroligin 3)
- NRGN (neurogranin)
- NTRK2 (neurotrophic receptor tyrosine kinase 2)
- OPHN1 (oligophrenin 1)
- OPRM1 (opioid receptor mu 1)
- PLPPR4 (phospholipid phosphatase related 4)
- PTGER2 (prostaglandin E receptor 2)
- RARB (retinoic acid receptor beta)
- RASGRF1 (Ras protein specific guanine nucleotide releasing factor 1)
- RIMS1 (regulating synaptic membrane exocytosis 1)
- RPS6KA3 (ribosomal protein S6 kinase A3)
- RUNX3 (RUNX family transcription factor 3)
- SEMA3E (semaphorin 3E)
- SERPINE2 (serpin family E member 2)
- SEZ6 (seizure related 6 homolog)
- SHANK2 (SH3 and multiple ankyrin repeat domains 2)
- SHANK3 (SH3 and multiple ankyrin repeat domains 3)
- SHC1 (SHC adaptor protein 1)
- SLC17A7 (solute carrier family 17 member 7)
- SLC7A10 (solute carrier family 7 member 10)
- SPRED1 (sprouty related EVH1 domain containing 1)
- SST (somatostatin)
- STX1A (syntaxin 1A)
- STXBP5 (syntaxin binding protein 5)
- SYN1 (synapsin I)
- SYN2 (synapsin II)
- SYNGAP1 (synaptic Ras GTPase activating protein 1)
- TAMALIN (trafficking regulator and scaffold protein tamalin)
- TNIK (TRAF2 and NCK interacting kinase)
- TRIB2 (tribbles pseudokinase 2)
- WASF1 (WASP family member 1)

Gene list: abnormal excitatory postsynaptic potential
defect in the potential detected in postsynaptic cells when an excitatory impulse arrives at the synapse causing depolarization (Mammalian Phenotype Ontology, MP_0002912)
Link: http://www.informatics.jax.org/searches/Phat.cgi?id=MP:0002912
